Organism: Mus musculus
Source: Gene Ontology annotations
Aspect: biological process
Evidence codes: IBA biological aspect of ancestor; IDA direct assay; IEA electronic annotation; IGI genetic interaction; IMP mutant phenotype; ISO sequence orthology; ISS sequence or structural similarity

Genes annotated directly (16):
- Alkbh8 (alkB homolog 8, tRNA methyltransferase): involved in, IDA PMID:20583019; IBA; IEA; ISO
- Ctu1 (cytosolic thiouridylase subunit 1): involved in, IEA; ISS
- Ctu2 (cytosolic thiouridylase subunit 2): involved in, IEA; ISS
- Elp1 (elongator complex protein 1): involved in, IMP PMID:23717213; IEA
- Elp2 (elongator acetyltransferase complex subunit 2): involved in, IEA
- Elp3 (elongator acetyltransferase complex subunit 3): involved in, ISS; IEA; ISO
- Elp4 (elongator acetyltransferase complex subunit 4): involved in, IEA; IBA
- Elp5 (elongator acetyltransferase complex subunit 5): involved in, IEA
- Elp6 (elongator acetyltransferase complex subunit 6): involved in, IEA
- Gtpbp3 (GTP binding protein 3): involved in, IBA
- Kti12 (KTI12 homolog, chromatin associated): involved in, IBA
- Mocs3 (molybdenum cofactor synthesis 3): involved in, ISS; IEA; ISO
- Mto1 (mitochondrial tRNA translation optimization 1): acts upstream of or within, IGI with SGD:S000003205 PMID:14522080 | involved in, IEA
- Trmt112 (tRNA methyltransferase 11-2): involved in, IEA; ISO
- Trmt9b (tRNA methyltransferase 9B): involved in, IBA
- Urm1 (ubiquitin related modifier 1): involved in, ISS; IEA; ISO

Further genes annotated to more specific terms (3):
- Mpst (mercaptopyruvate sulfurtransferase)
- Trmu (tRNA 5-methylaminomethyl-2-thiouridylate methyltransferase)
- Dph3 (diphthamine biosynthesis 3)

GO term: tRNA wobble uridine modification
The process in which a uridine at position 34 of a tRNA is post-transcriptionally modified. The wobble nucleoside of the tRNA sequence  (position 34) corresponds to the first position of the anticodon.
Identifier: GO:0002098
Parent terms: is a tRNA wobble base modification
Child terms with annotated genes: tRNA wobble position uridine thiolation (6); tRNA wobble base 5-methoxycarbonylmethyl-2-thiouridinylation (3); mitochondrial tRNA wobble uridine modification (3)
